Organism: Homo sapiens
Source: Probes & Drugs

Targets (5):
- CYP2C8 (cytochrome P450 family 2 subfamily C member 8): biochemical pActivity 6.16
- TSHR (thyroid stimulating hormone receptor): cellular pActivity 5.64
- CYP2C9 (cytochrome P450 family 2 subfamily C member 9): biochemical pActivity 5.36
- LHCGR (luteinizing hormone/choriogonadotropin receptor): antagonist; cellular pActivity 5.92
- KCNH2 (potassium voltage-gated channel subfamily H member 2): cellular pActivity 5.52

Compound: BAY-298
